Gene set: PMC6319272 F2
Species: Homo sapiens
Database: Enrichr library PFOCR Pathways 2023
Study: PMC6319272
Set type: genes read from a pathway figure of a published paper
Resource: https://pfocr.wikipathways.org/

Genes (11):
- SAV1 (salvador family WW domain containing protein 1)
- MAP4K4 (mitogen-activated protein kinase kinase kinase kinase 4)
- MAP4K3 (mitogen-activated protein kinase kinase kinase kinase 3)
- LATS2 (large tumor suppressor kinase 2)
- LATS1 (large tumor suppressor kinase 1)
- MAP4K1 (mitogen-activated protein kinase kinase kinase kinase 1)
- MAP4K2 (mitogen-activated protein kinase kinase kinase kinase 2)
- MST1 (macrophage stimulating 1)
- MOB1A (MOB kinase activator 1A)
- TAFAZZIN (tafazzin, phospholipid-lysophospholipid transacylase)
- MOB1B (MOB kinase activator 1B)
